Organism: Homo sapiens
Source: Harmonizome dataset GeneRIF Biological Term Annotations
Set type: biological term
Association: gene-biological term associations from literature-supported statements describing functions of genes
Measurement: association by literature curation

Genes (18):
- ALDH1A1 (aldehyde dehydrogenase 1 family member A1)
- BAX (BCL2 associated X, apoptosis regulator)
- CCND1 (cyclin D1)
- CEBPB (CCAAT enhancer binding protein beta)
- EIF4A1 (eukaryotic translation initiation factor 4A1)
- FLT3 (fms related receptor tyrosine kinase 3)
- JAK1 (Janus kinase 1)
- MIR200C (microRNA 200c)
- MUC1 (mucin 1, cell surface associated)
- MUC5B (mucin 5B, oligomeric mucus/gel-forming)
- PKM (pyruvate kinase M1/2)
- PPARG (peroxisome proliferator activated receptor gamma)
- RAB31 (RAB31, member RAS oncogene family)
- RELA (RELA proto-oncogene, NF-kB subunit)
- STAT3 (signal transducer and activator of transcription 3)
- TCF7L2 (transcription factor 7 like 2)
- TIGAR (TP53 induced glycolysis regulatory phosphatase)
- ZEB1 (zinc finger E-box binding homeobox 1)

Set: muc1c
